# regulation of type B pancreatic cell development (GO:2000074)

Organism: Mus musculus
Source: miEAA, GO Annotations indirect mature

microRNAs (19):
- mmu-miR-298-5p
- mmu-miR-709
- mmu-miR-425-5p
- mmu-miR-34c-5p
- mmu-miR-323-5p
- mmu-miR-27b-3p
- mmu-miR-142a-3p
- mmu-miR-15a-5p
- mmu-miR-34a-5p
- mmu-miR-19b-3p
- mmu-miR-449b
- mmu-miR-9-5p
- mmu-miR-449a-5p
- mmu-miR-449c-5p
- mmu-miR-34b-5p
- mmu-miR-1a-3p
- mmu-miR-155-5p
- mmu-miR-3102-5p
- mmu-miR-324-3p
